Transcription factor: BACH2 (BACH transcriptional regulator 2)
Species: Homo sapiens
Database: ChEA3 tissue library, lymphatic
Content: genes co-expressed with the factor in samples of this tissue

Co-expressed genes (300):
PRDM2, KMT2A, ATP5MFP6, AC010733.5, GATAD2B, CCR7, HIVEP2, HIVEP1, SETD2, REL, FGF9, ZHX2, HLA-U, MT1XP1, IGLV5-37, CTD-2017C7.3, FOXP1, RFX7, PPTC7, HMGN1P2, TRAJ25, PRRC2C, TRAJ27, KAT6A, EZR,
PRDM4, C12orf42, KMT2E, OR7E26P, TPT1P10, IGHV2-26, PATL1, BAZ1A, SPEN, NECTIN4-AS1, EIF2AK3, SIN3A, CCNI, ARID5B, MTRNR2L6, ZEB1, DNAJC19P5, AC024060.1, IGLV9-49, TRAJ50, MTRNR2L10, IGKV1-6, RAB21, SLC12A6, LY9,
CYP2F2P, AP000936.1, PHACTR2P1, SESN3, GNA13, PHLPP2, TRAJ16, SIPA1L1, RPLP2, KAT6B, IGLV2-28, FBXL20, NSD3, ATXN7L1, ZNF430, ELF1, JARID2, FAM117B, TAB2, P2RY10, TRAJ32, SELL, CTD-2370N5.3, AC005086.2, USP24,
H2AZP4, AGO2, MXI1, MTRNR2L11, TCP11L2, EP300, PHF3, AP000580.1, STK4, IGKJ4, IGLV2-5, RCAN3, RP11-14I17.1, AC074338.4, AC004824.1, AC004824.2, PHC3, ZNF571, RP4-612B18.3, TRBV24-1, CD44, TET2, CDC42SE2, ZNF134, IGLJ3,
ELK4, CCDC174, CTA-331F8.1, BPTF, ATXN7, MTRNR2L8, KDM3A, PIAS1, UBE2V1P1, TET3, CDK12, RP11-397P13.6, AC131263.1, BRAF, RNF38, IDS, NIN, SERTAD2, NPAT, B4GALT1, RSBN1, MED13, NFAT5, AIG1P1, RPS2P41,
GOLGA5P1, RAB30, RP11-392O18.2, SCAF4, RNGTTP1, AFTPH, TRAJ35, SERPINB2, IGKJ3, NDE1, LRCH3, AC020550.7, NIPBL, ZNF626, RP1-302D9.5, USF3, RNMT, MTRNR2L2, RP1-267D11.1, GTF3AP2, SMAD3, AC011999.1, GPR183, TRAV12-1, IGKJ1,
ZCCHC2, TRAJ55, ZBTB25, ZNF398, EIF5AP3, CTD-2339M3.1, KANSL1, WAPL, HMGB1P7, FLACC1, ETV6, RP11-1113L8.6, QRSL1P3, WHAMM, IGKV1OR22-5, CTC-432M15.3, SUMO2P16, YLPM1, CD55, ZNF141, RP11-534L6.3, ZNF675, IGKV1OR2-11, IGKV1OR2-9, RP11-731J8.1,
EBF1, ZNF506, FNBP1, RPS12P27, RP11-201O14.1, AL691477.1, VN1R83P, SOD1P1, CTD-2562G15.2, BRD10, ZNF43, OXSR1, CHD2, SP1, CTD-2010I16.1, PHF20, IGKV5-2, EMSY, MAPK1IP1L, TNFAIP6, RP11-247I13.6, PPP3CC, EDAR, IGLV2-18, MIMS1,
RP11-537I16.2, ZSWIM6, SAP18P3, RPS6KB1, RP11-256K9.1, ZNF165, RP11-539G18.1, IKZF1, AC017078.1, TMEM131L, DDX18, CREBBP, AP000593.6, IGKV1OR2-108, RP11-603J24.9, SLAIN2, OLA1P3, RP11-470B22.1, RP5-1000K24.2, ZNF264, PHF12, IGKV2-24, SERPINB9, CBL, HMGN2P35,
IGKV3D-7, KCNA3, CHRAC1, RPL39P28, CSNK2A2, ZBTB24, DSC1, THAP2, RP11-62J1.3, INPP5F, RAP2C, PABPC1, RP11-712B9.6, CRYZP2, ASH1L, IGKJ5, TAF3, OTUD4, ATXN2, PHLPP1, AL365202.1, IGHVII-23-1, IGHV3-36, TRBV7-1, TRAV39,
TPM3P7, INO80D, POGZ, FAM193A, CXCL5, CACYBPP1, SMIM31, BIRC3, KRAS, TP53BP2, NUP153, MARF1, RC3H1, NR4A2, HK2, ZNF8, TMF1, MRPL53P1, RLF, SHISAL2A, AL353898.1, GID4, TRAV23DV6, HELB, LAPTM5,
OR7A5, SEC24B, CTD-2547L16.3, TULP4, IGHVII-28-2, SIK3, IL1B, ST6GALNAC4P1, MS4A2, TRAJ22, CNST, CTD-2207O23.3, PKNOX1, MLLT10, YWHAQP6, NCOA1, ZC3H6, EPC1, EIF4EP1, WAC, RPL36AP33, APOOP3, CRTC3, TLK2, BCOR
